microRNA set: ZBTB20
Species: Homo sapiens
Database: miEAA, NPInter precursor

microRNAs (4):
- hsa-mir-6838
- hsa-mir-411
- hsa-mir-29c
- hsa-mir-421
